# abnormal gland physiology

Organism: Mus musculus (genes given as human orthologs)
Source: Harmonizome dataset MPO Gene-Phenotype Associations
Set type: phenotype
Association: gene-phenotype associations from phenotyping studies of knockout mice
Measurement: association by various assays depending on phenotype

any functional anomaly of an organ that functions as a secretory or excretory organ (Mammalian Phenotype Ontology, MP_0002164)

Genes (460):
CSN1S1, HOXB13, KCNB1, ID2, TRPC1, TMEM109, RIPK3, SLC8A1, INS, PTPRF, FAS, PTGS2, GSX1, CDO1, PDE3B, LAT, SEC23B, XIAP, MRTFA, KLF13, ACE, TRH, NRTN, DPP4, SGMS1,
PBX1, POLB, KIF1C, MYT1, KALRN, IKZF1, NFATC2, TMPRSS2, NHEJ1, EGFR, SLC12A2, TNFRSF11A, PGR, STAT5A, SLC30A8, CDKN1A, PCSK2, PLA2G4A, NR0B2, ELOVL3, CASP9, GLIS3, SLC30A4, ATXN2, CADPS2,
MYD88, LY6E, TSHR, DNMT3B, MIR375, ARNT2, PASK, TPCN2, IL2, MDM4, VIP, IRS2, SYTL1, LHB, SIRT1, GPD2, HMGA1, TNFRSF1B, RB1, PYGO2, NFKBID, HOXC6, TFCP2L1, CHST8, SNAP25,
COMMD3-BMI1, GNRH1, CADPS, LAMA2, STAT6, PPIA, BTN1A1, ICOS, HHIP, DDR1, CHGB, VAMP8, CFTR, MAPK8, CBX4, CYP19A1, CSN3, SCRIB, MTUS1, NAMPT, BAD, FEM1B, SLC26A6, ITPKB, RNF8,
PTPRN, GUSB, VAV2, FAIM, LPIN1, XCL1, IGHM, LRPAP1, TFAP2A, SOCS1, EDA, ERO1B, TLR5, ATP7B, GLP1R, NPR1, STAT4, PERP, CCDC80, LEP, SLC9A1, CEBPB, MNX1, NCOR1, NKX6-1,
SLC14A1, PIK3CB, TP53, LCN2, BIRC6, FADS2, CORO1A, PRL, PAX4, MARK2, SNAPIN, SAFB, RARRES2, BRAF, SERTAD1, SLC6A3, PLA2G10, FOXB1, MEI4, GJD2, GFRA4, PDX1, USP4, PTPN6, PDCD1LG2,
CEACAM1, PNP, ATCAY, SIDT2, ID3, CSF1, EGR1, STUB1, RBM4, LCP2, MEN1, MAPK14, SLC9B2, SEC61A1, HPN, LALBA, DRD5, AREG, GHRHR, GRK5, SYTL4, CCNE1, IL4, TPO, ACSBG1,
HSF2, DDO, CARTPT, PROP1, TRAF3IP2, SAMD4A, GAD2, INSR, NNT, DRD2, PTS, CCR10, A2M, OPRK1, SPOP, IL33R, DBH, ROBO1, TP73, ETS1, COL5A3, HIPK3, VDR, GCGR, CTLA4,
ZGLP1, AIRE, OTX1, BHLHA15, HOMER1, PRKCD, LHX3, F2RL1, CADM1, TNF, NDRG1, B4GALT1, WNT4, INSM1, MAPK13, BBS2, TNFRSF9, RORC, CAV1, PLD6, NOS3, FAM3B, MAP2K6, ORAI1, SSTR5,
MED1, SYCN, CCK, PLIN2, ESR1, NKX2-1, CHRM5, FKBP1B, AGAP2, GAL, PLG, STAT5B, CEBPD, MC5R, BCL2, NPC1, TLR3, PPM1D, KDM4B, BRCA1, BGLAP, KL, CCR7, OXT, LEPR,
KMT2B, SMPD3, ABCA5, WWOX, CGA, NME1, JCHAIN, LHCGR, AQP12A, MDM2, XDH, MAP3K14, CLOCK, INHA, ZDHHC21, E2F1, LCK, CLCN2, GCM2, MAFA, HLA-DQB1, PTGFR, DUOX2, FCGR2B, POU1F1,
WAS, IRS1, CISD2, KIFAP3, GHRL, TGFB1, NEUROD1, ST14, DTX1, TOP3B, ERBB3, PRF1, IL6ST, GC, LGR4, CD36, ARID4A, TPST2, FOXC1, RIMS2, CTSS, ABCC8, DGAT1, ALX3, GPER1,
RPS6, FAM20C, PTPN22, GEM, SLC2A4, LRP5, ZNF613, CACNA1D, RUNX2, GAST, RPS6KB1, CHUK, DACH1, CDKN1B, FOXO3, PTPN2, IL6, OXTR, AKAP5, PKD1, AANAT, IL12RB2, SERPINI2, GPR68, FANCA,
RCAN1, OPRM1, ANXA1, RELB, MPG, FFAR1, NR3C1, AQP7, UNC13A, PRKDC, PRLR, MIR184, KCNJ11, LRRK2, AHR, SLC39A5, TIMP3, AQP5, CCND1, IFNG, BSX, ANXA7, TNFSF11, RIPPLY3, ATF4,
TRAF2, GJA1, LDHC, UCN3, EIF2AK3, HOMER2, HADH, THBS1, RASGRF1, STAT3, HPRT1, INHBB, FOXA1, CCKAR, ZAP70, RAPGEF3, NFKB2, WFS1, COPS6, HR, EGLN3, IL15RA, IL2RG, ESR2, RUNX1,
ING1, CHGA, HTR3A, GCK, CACNA1E, UBR1, LIF, APOE, RSPO1, PXMP2, TWSG1, CD38, SCARB1, THRSP, BBS4, VGF, SMAD3, BCL11B, NR1H3, RXFP1, NOG, RPH3AL, TCIRG1, FYN, CAPN10,
NOS2, TK1, PTPRC, RAPGEF4, CDK6, FSHR, CHRM3, CYP7B1, ITSN1, CSF1R, NEURL1, THRA, ADIPOQ, SCD, MERTK, CIITA, PFKM, SPINK1, GLUD1, TLR2, MCM9, GIPR, MFGE8, CTSB, CELF1,
EIF2S1, CUZD1, ELF5, SLC5A8, PRKAA2, THRB, STXBP3, GHR, ADRA1B, IL21R, GNAO1, RNF213, SELL, B2M, SLC23A2, IFT88, PAX6, CTSV, LIG1, REG1A, CSN2, FUT1, CYB5R4, NFKBIZ, POLG,
NKX2-2, SYT1, CYP11A1, DIO1, CD247, SOX4, CDKAL1, BMAL1, GPAT4, NKX3-1

Link: http://www.informatics.jax.org/searches/Phat.cgi?id=MP:0002164
